# MAP4K1

Organism: Homo sapiens
Source: Harmonizome dataset KEA Substrates of Kinases
Set type: kinase
Association: substrate-kinase associations from low-throughput or high-throughput phosphoproteomics data
Measurement: association by data aggregation

mitogen-activated protein kinase kinase kinase kinase 1.  (NCBI Entrez Gene Database, 11184)

Genes (12):
- ABL1 (ABL proto-oncogene 1, non-receptor tyrosine kinase)
- BLNK (B cell linker)
- CARD11 (caspase recruitment domain family member 11)
- CNKSR1 (connector enhancer of kinase suppressor of Ras 1)
- LAMTOR3 (late endosomal/lysosomal adaptor, MAPK and MTOR activator 3)
- LCP2 (lymphocyte cytosolic protein 2)
- LYN (LYN proto-oncogene, Src family tyrosine kinase)
- MAP3K11 (mitogen-activated protein kinase kinase kinase 11)
- MAP4K1 (mitogen-activated protein kinase kinase kinase kinase 1)
- MAPK1 (mitogen-activated protein kinase 1)
- MAPK8IP1 (mitogen-activated protein kinase 8 interacting protein 1)
- SYK (spleen associated tyrosine kinase)

Link: http://www.ncbi.nlm.nih.gov/gene/11184
